G31596VW
Homo sapiens, Enrichr library GlyGen Glycosylated Proteins 2022

Set type: proteins carrying a glycan
Resource: https://www.glygen.org/

Genes (18):
APOD, BGN, CD164, CD59, CLU, COL6A2, CP, CSN1S1, CTNND1, EPG5, EPO, FMOD, LAMP1, LAMP2, LUM, PIGR, PIP, PTGDS
